# obstructive hydrocephalus

Organism: Homo sapiens
Source: Rat Genome Database disease ontology annotations
Evidence codes: IAGP association of genotype and phenotype; ISS sequence or structural similarity

A hydrocephalus characterized by cerebrospinal fluid obstruction in the ventricular system.

Genes annotated directly (2):
- MYO9A (myosin IXA): ISS from MouseDO
- MAGEL2 (MAGE family member L2): IAGP from ClinVar PMID:25473036

Identifier: DOID:14159
Synonyms: non-communicating hydrocephalus; noncommunicating hydrocephalus
Parent terms: is a hydrocephalus
